GO term: establishment of apical/basal cell polarity
Species: Canis lupus familiaris
Database: Gene Ontology annotations
Description: The specification and formation of the polarity of a cell along its apical/basal axis.
Identifier: GO:0035089
Parent terms: is a establishment or maintenance of apical/basal cell polarity; is a establishment of monopolar cell polarity
Child terms with annotated genes: establishment of epithelial cell apical/basal polarity (8)
Aspect: biological process
Evidence codes: IMP mutant phenotype

Genes annotated directly (1):
- PATJ (PATJ crumbs cell polarity complex component): involved in, IMP PMID:15738264

Further genes annotated to more specific terms (8):
- CDC42 (cell division cycle 42)
- NHERF1 (NHERF family PDZ scaffold protein 1)
- MYO9A (myosin IXA)
- RHOA (ras homolog family member A)
- SH3BP1 (SH3 domain binding protein 1)
- OPHN1 (oligophrenin 1)
- SYNE4 (spectrin repeat containing nuclear envelope family member 4)
- CAMSAP3 (calmodulin regulated spectrin associated protein family member 3)
